# Collagen beta(1-O)galactosyltransferases (COLGALT)

Organism: Homo sapiens
Source: HGNC gene groups

References: PMID:19075007.

Members (2):
- COLGALT1 (collagen beta(1-O)galactosyltransferase 1)
- COLGALT2 (collagen beta(1-O)galactosyltransferase 2)

Identifier: HGNC group 439
Parent terms: subgroup of Glycosyltransferases
